palmitoyltransferase activity
Bos taurus, Gene Ontology annotations

Catalysis of the transfer of a palmitoyl (CH3-[CH2]14-CO-) group to an acceptor molecule.

Identifier: GO:0016409
Parent terms: is a acyltransferase activity, transferring groups other than amino-acyl groups
Child terms with annotated genes: O-palmitoyltransferase activity (4); C-palmitoyltransferase activity (5); protein-cysteine S-palmitoyltransferase activity (28)
Aspect: molecular function
Evidence codes: IBA biological aspect of ancestor; IEA electronic annotation; ISS sequence or structural similarity

Genes annotated directly (4):
- ZDHHC5 (zinc finger DHHC-type palmitoyltransferase 5): enables, IEA; ISS; IBA
- ZDHHC20 (zinc finger DHHC-type palmitoyltransferase 20): enables, IEA; ISS
- ZDHHC6 (zinc finger DHHC-type palmitoyltransferase 6): enables, IEA; ISS
- ZDHHC16 (zinc finger DHHC-type palmitoyltransferase 16): enables, IEA; ISS; IBA

Genes annotated directly: enables, IEA (21):
- F1MVC6
- G3X756
- HHAT (hedgehog acyltransferase)
- ZDHHC1 (zinc finger DHHC-type containing 1)
- ZDHHC12 (zinc finger DHHC-type palmitoyltransferase 12)
- ZDHHC13 (zinc finger DHHC-type palmitoyltransferase 13)
- ZDHHC14 (zinc finger DHHC-type palmitoyltransferase 14)
- ZDHHC15 (zinc finger DHHC-type palmitoyltransferase 15)
- ZDHHC17 (zinc finger DHHC-type palmitoyltransferase 17)
- ZDHHC18 (zinc finger DHHC-type palmitoyltransferase 18)
- ZDHHC19 (zinc finger DHHC-type palmitoyltransferase 19)
- ZDHHC2 (zinc finger DHHC-type palmitoyltransferase 2)
- ZDHHC21 (zinc finger DHHC-type palmitoyltransferase 21)
- ZDHHC22 (zinc finger DHHC-type palmitoyltransferase 22)
- ZDHHC23 (zinc finger DHHC-type palmitoyltransferase 23)
- ZDHHC24 (zinc finger DHHC-type containing 24)
- ZDHHC3 (zinc finger DHHC-type palmitoyltransferase 3)
- ZDHHC4 (zinc finger DHHC-type palmitoyltransferase 4)
- ZDHHC7 (zinc finger DHHC-type palmitoyltransferase 7)
- ZDHHC8 (zinc finger DHHC-type palmitoyltransferase 8)
- ZDHHC9 (zinc finger DHHC-type palmitoyltransferase 9)

Further genes annotated to more specific terms (12):
- CPT1B (carnitine palmitoyltransferase 1B)
- CPT2 (carnitine palmitoyltransferase 2)
- SPTLC3 (serine palmitoyltransferase long chain base subunit 3)
- YKT6 (YKT6 v-SNARE homolog)
- SPTLC2 (serine palmitoyltransferase long chain base subunit 2)
- SPTSSB (serine palmitoyltransferase small subunit B)
- A0A3Q1M403
- CPT1A (carnitine palmitoyltransferase 1A)
- GLUL (glutamate-ammonia ligase)
- LRAT (lecithin retinol acyltransferase)
- SPTLC1 (serine palmitoyltransferase long chain base subunit 1)
- SPTSSA (serine palmitoyltransferase small subunit A)
